# Sarcomere

Organism: Homo sapiens
Source: Enrichr library Jensen COMPARTMENTS
Set type: proteins located in a subcellular compartment
Resource: http://compartments.jensenlab.org/

Genes (183):
ABCC9, ABRA, ACTA1, ACTC1, ACTN1, ACTN2, ACTN4, ADRA1A, AHNAK2, AKAP4, ALDOA, ANK1, ANK2, ANK3, ANKRD1, ANKRD2, ARF1, ARHGEF25, ATP2A1, ATP2B4, BAG3, BIN1, BMP10, CACNA1C, CACNA1D,
CACNA1S, CALM1, CALM2, CALM3, CAPN3, CAPZB, CASQ1, CASQ2, CAV3, CAVIN4, CFL2, CMYA5, CRYAB, CSRP3, CTNNB1, DES, DMD, DNAJB6, DST, ENO1, FBP2, FBXL22, FBXO22, FBXO32, FERMT2,
FHL2, FHL3, FHOD3, FKBP1A, FKBP1B, FLNB, FLNC, FRG1, GLRX3, HABP4, HDAC4, HOMER1, HRC, HSPB1, IGFN1, ILK, ITGB1BP2, JPH1, JPH2, JUP, KAT2B, KCNA5, KCNE1, KCNN2, KLHL40,
KLHL41, KRT19, KRT8, KY, LDB3, LMAN1, LMOD1, LMOD2, LMOD3, LRRC10, MMP2, MTM1, MYBPC3, MYH1, MYH2, MYH3, MYH4, MYH6, MYH7, MYH8, MYL1, MYL12B, MYL2, MYL3, MYL4,
MYL7, MYL9, MYLK2, MYO18B, MYOM1, MYOM2, MYOM3, MYOT, MYOZ1, MYOZ2, MYOZ3, MYPN, MYZAP, NBR1, NEB, NEBL, NEXN, NOS1, NOS1AP, OBSCN, OBSL1, PAK1, PALLD, PARVA, PARVB,
PDE4B, PDLIM3, PGM5, PPP1R12A, PPP1R12B, PPP2R5A, PPP3CA, PPP3CB, PSEN2, PSMA6, RPL15, RYR1, RYR2, RYR3, S100A1, SCN1A, SCN3B, SCN5A, SCN8A, SLC4A1, SLC8A1, SMN1, SMN2, SMPX, SMTNL1,
SORBS2, SPTBN1, SRI, STUB1, SYNC, SYNE1, SYNE2, SYNPO, SYNPO2, SYNPO2L, TCAP, TIMP4, TMOD1, TMOD2, TMOD3, TMOD4, TNNC1, TNNC2, TNNI1, TNNI2, TNNI3, TNNT1, TNNT2, TNNT3, TPM1,
TPM2, TPM3, TPM4, TRIM32, TRIM54, TRIM63, TTN, XIRP2
